Organism: Nakaseomyces glabratus CBS 138
Source: Candida Genome Database phenotype annotations

Genes whose perturbation gives this phenotype (2):
- ERG25 (methylsterol monooxygenase): repressible, haploid, classical genetics, repressing PMID:35399500
- VPS34 (phosphatidylinositol 3-kinase VPS34): reduction of function, haploid, classical genetics, fails to internalize transporters from the PM upon iron excess PMID:37490387

Phenotype: protein transport: abnormal
Delivery of proteins to specific locations.
